METFORMIN HYDROCHLORIDE
Homo sapiens, Harmonizome dataset DGIdb Drug Targets 2026

Link: https://dgidb.org/results?searchType=drug&searchTerms=METFORMIN HYDROCHLORIDE
Set type: drug
Association: protein-drug associations by data aggregation and curation
Measurement: association by data aggregation

Genes (56):
- PRKAB1 (protein kinase AMP-activated non-catalytic subunit beta 1)
- PRKAA2 (protein kinase AMP-activated catalytic subunit alpha 2)
- PRKAA1 (protein kinase AMP-activated catalytic subunit alpha 1)
- GPD2 (glycerol-3-phosphate dehydrogenase 2)
- NDUFA10 (NADH:ubiquinone oxidoreductase subunit A10)
- NDUFS8 (NADH:ubiquinone oxidoreductase core subunit S8)
- NDUFS7 (NADH:ubiquinone oxidoreductase core subunit S7)
- COXFA4 (cytochrome c oxidase associated subunit FA4)
- NDUFS5 (NADH:ubiquinone oxidoreductase subunit S5)
- NDUFS4 (NADH:ubiquinone oxidoreductase subunit S4)
- NDUFS3 (NADH:ubiquinone oxidoreductase core subunit S3)
- NDUFS2 (NADH:ubiquinone oxidoreductase core subunit S2)
- NDUFS1 (NADH:ubiquinone oxidoreductase core subunit S1)
- NDUFC1 (NADH:ubiquinone oxidoreductase subunit C1)
- NDUFC2 (NADH:ubiquinone oxidoreductase subunit C2)
- MT-ND4L (mitochondrially encoded NADH 4L dehydrogenase)
- MT-ND2 (mitochondrially encoded NADH dehydrogenase 2)
- MT-ND4 (mitochondrially encoded NADH dehydrogenase 4)
- MT-ND5 (mitochondrially encoded NADH dehydrogenase 5)
- MT-ND6 (mitochondrially encoded NADH dehydrogenase 6)
- NDUFB10 (NADH:ubiquinone oxidoreductase subunit B10)
- NDUFB11 (NADH:ubiquinone oxidoreductase subunit B11)
- NDUFV1 (NADH:ubiquinone oxidoreductase core subunit V1)
- NDUFV3 (NADH:ubiquinone oxidoreductase subunit V3)
- NDUFAB1 (NADH:ubiquinone oxidoreductase subunit AB1)
- COXFA4L2 (cytochrome c oxidase hypoxia associated subunit FA4L2)
- NDUFA9 (NADH:ubiquinone oxidoreductase subunit A9)
- NDUFA8 (NADH:ubiquinone oxidoreductase subunit A8)
- NDUFA1 (NADH:ubiquinone oxidoreductase subunit A1)
- NDUFB6 (NADH:ubiquinone oxidoreductase subunit B6)
- NDUFB7 (NADH:ubiquinone oxidoreductase subunit B7)
- NDUFB8 (NADH:ubiquinone oxidoreductase subunit B8)
- NDUFB9 (NADH:ubiquinone oxidoreductase subunit B9)
- NDUFAF2 (NADH:ubiquinone oxidoreductase complex assembly factor 2)
- NDUFAF3 (NADH:ubiquinone oxidoreductase complex assembly factor 3)
- NDUFAF1 (NADH:ubiquinone oxidoreductase complex assembly factor 1)
- NDUFAF4 (NADH:ubiquinone oxidoreductase complex assembly factor 4)
- NDUFA12 (NADH:ubiquinone oxidoreductase subunit A12)
- NDUFA11 (NADH:ubiquinone oxidoreductase subunit A11)
- NDUFB5 (NADH:ubiquinone oxidoreductase subunit B5)
- NDUFB4 (NADH:ubiquinone oxidoreductase subunit B4)
- NDUFA3 (NADH:ubiquinone oxidoreductase subunit A3)
- NDUFA2 (NADH:ubiquinone oxidoreductase subunit A2)
- NDUFA5 (NADH:ubiquinone oxidoreductase subunit A5)
- NDUFA7 (NADH:ubiquinone oxidoreductase subunit A7)
- NDUFS6 (NADH:ubiquinone oxidoreductase subunit S6)
- NDUFV2 (NADH:ubiquinone oxidoreductase core subunit V2)
- NDUFB1 (NADH:ubiquinone oxidoreductase subunit B1)
- NDUFB2 (NADH:ubiquinone oxidoreductase subunit B2)
- NDUFB3 (NADH:ubiquinone oxidoreductase subunit B3)
- NDUFA6 (NADH:ubiquinone oxidoreductase subunit A6)
- NDUFA13 (NADH:ubiquinone oxidoreductase subunit A13)
- MT-ND3 (mitochondrially encoded NADH dehydrogenase 3)
- MT-ND1 (mitochondrially encoded NADH dehydrogenase 1)
- MTOR (mechanistic target of rapamycin kinase)
- AR (androgen receptor)
